Bardet-Biedl syndrome
Danio rerio, Alliance of Genome Resources disease annotations

A syndrome that results from mutations in multiple BBS genes affecting cellular cilia structure or function (ciliopathy) resulting in variable presentation and characterized principally by obesity, retinitis pigmentosa, vision loss, polydactyly, mental retardation, hypogonadism, and renal failure in some cases.

Identifier: DOID:1935
Parent terms: is a autosomal recessive disease; is a ciliopathy; is a hypothalamic disease; is a syndrome
Child terms with annotated genes: Bardet-Biedl syndrome 20 (1); Bardet-Biedl syndrome 21 (1); Bardet-Biedl syndrome 22 (1); Bardet-Biedl syndrome 1 (3); Bardet-Biedl syndrome 2 (1); Bardet-Biedl syndrome 3 (1); Bardet-Biedl syndrome 4 (1); Bardet-Biedl syndrome 5 (1); Bardet-Biedl syndrome 6 (1); Bardet-Biedl syndrome 7 (1); Bardet-Biedl syndrome 8 (1); Bardet-Biedl syndrome 9 (1); Bardet-Biedl syndrome 10 (2); Bardet-Biedl syndrome 11 (1); Bardet-Biedl syndrome 12 (1); Bardet-Biedl syndrome 13 (1); Bardet-Biedl syndrome 14 (2); Bardet-Biedl syndrome 15 (1); Bardet-Biedl syndrome 16 (1); Bardet-Biedl syndrome 17 (1); Bardet-Biedl syndrome 18 (1); Bardet-Biedl syndrome 19 (1)
Evidence codes: IEA electronic annotation; TAS traceable author statement

Associated genes (18):
- cep131 (centrosomal protein 131): implicated, TAS PMID:24550735
- tbc1d32 (TBC1 domain family, member 32): implicated via orthology, IEA based on Tbc1d32 (Mmu)
- ccdc28b (coiled-coil domain containing 28B): implicated via orthology, IEA based on CCDC28B (Hsa)
- nphp1 (nephronophthisis 1): implicated via orthology, IEA based on NPHP1 (Hsa)
- bbs7 (Bardet-Biedl syndrome 7): implicated via orthology, IEA based on BBS7 (Hsa), osm-12 (Cel)
- bbs9 (Bardet-Biedl syndrome 9): implicated via orthology, IEA based on BBS9 (Hsa), bbs-9 (Cel)
- mks1 (MKS transition zone complex subunit 1): implicated via orthology, IEA based on MKS1 (Hsa)
- arl6 (ARF like GTPase 6): implicated via orthology, IEA based on ARL6 (Hsa), arl-6 (Cel)
- bbs1 (Bardet-Biedl syndrome 1): implicated, TAS PMID:27142762 | implicated via orthology, IEA based on BBS1 (Hsa), bbs-1 (Cel)
- mkks (MKKS centrosomal shuttling protein): implicated via orthology, IEA based on MKKS (Hsa)
- bbs2 (Bardet-Biedl syndrome 2): implicated, TAS (lri82) PMID:33324636 | implicated via orthology, IEA based on BBS2 (Hsa), bbs-2 (Cel)
- trim32 (tripartite motif containing 32): implicated via orthology, IEA based on TRIM32 (Hsa)
- ttc8 (tetratricopeptide repeat domain 8): implicated via orthology, IEA based on TTC8 (Hsa); IEA based on bbs-8 (Cel)
- bbs4 (Bardet-Biedl syndrome 4): implicated, TAS PMID:22219648
- bbs5 (Bardet-Biedl syndrome 5): implicated via orthology, IEA based on BBS5 (Hsa), bbs-5 (Cel)
- scaper (S-phase cyclin A-associated protein in the ER): implicated via orthology, IEA based on ssp3 (Dme)
- tmem67 (transmembrane protein 67): implicated via orthology, IEA based on TMEM67 (Hsa)
- bbs10 (Bardet-Biedl syndrome 10): implicated via orthology, IEA based on BBS10 (Hsa)

Further genes annotated to more specific terms (11):
ift74, cfap418, cep290, bbip1, bbs12, ift27, cct5, lztfl1, ift172, sdccag8, wdpcp
